# Highly expressed in Endothelial cell arterial

Organism: Mus musculus
Source: miEAA, Cellular miRNAome Highly expressed mature

microRNAs (13):
- mmu-let-7c-5p
- mmu-let-7f-5p
- mmu-miR-100-5p
- mmu-miR-10a-5p
- mmu-miR-126a-3p
- mmu-miR-126a-5p
- mmu-miR-21a-5p
- mmu-miR-22-3p
- mmu-miR-222-3p
- mmu-miR-27a-3p
- mmu-miR-30a-5p
- mmu-miR-92a-3p
- mmu-miR-99b-5p
